Disease: autosomal recessive brain small vessel disease 2B
Species: Homo sapiens
Database: Alliance of Genome Resources disease annotations
Description: A brain small vessel disease characterized by the onset of neurologic abnormalities in infancy or the first years of life, including global developmental delay, impaired intellectual development with poor or absent speech, seizures, and spastic quadriplegia that has material basis in homozygous or compound heterozygous mutation in the COL4A2 gene on chromosome 13q34.
Identifier: DOID:0061233
Synonyms: BSVD2B
Parent terms: is a autosomal recessive disease; is a brain small vessel disease
Evidence codes: IAGP association of genotype and phenotype

Associated genes (1):
- COL4A2 (collagen type IV alpha 2 chain): implicated, IAGP
